# positive regulation of actin filament depolymerization

Organism: Rattus norvegicus
Source: Gene Ontology annotations
Aspect: biological process
Evidence codes: IEA electronic annotation; ISO sequence orthology; ISS sequence or structural similarity

Any process that activates or increases the frequency, rate or extent of actin depolymerization.

Genes annotated directly (9):
- Cfl1 (cofilin 1): acts upstream of or within, ISO | involved in, IEA; ISO
- Cfl2 (cofilin 2): involved in, IEA; ISO
- Dstn (destrin, actin depolymerizing factor): acts upstream of or within, ISO
- F2rl1 (F2R like trypsin receptor 1): involved in, IEA; ISO
- Pdxp (pyridoxal phosphatase): involved in, ISS; ISO
- Plek (pleckstrin): involved in, IEA; ISO
- Sema5a (semaphorin 5A): involved in, ISS; ISO
- Vil1 (villin 1): involved in, ISO
- Wdr1 (WD repeat domain 1): acts upstream of or within, ISO

Further genes annotated to more specific terms (5):
Actn2, Carmil1, Carmil2, Cracd, Washc2c

Identifier: GO:0030836
Synonyms: actin filament destabilization; positive regulation of actin depolymerization; up regulation of actin filament depolymerization; up-regulation of actin filament depolymerization; upregulation of actin filament depolymerization
Parent terms: is a regulation of actin filament depolymerization; is a positive regulation of cytoskeleton organization; is a positive regulation of protein depolymerization; is a positive regulation of supramolecular fiber organization
Regulates: positively regulates actin filament depolymerization
Child terms with annotated genes: actin filament uncapping (2); negative regulation of barbed-end actin filament capping (4)
